GO term: thymine transport
Species: Xenopus tropicalis
Database: Gene Ontology annotations
Description: The directed movement of thymine, 5-methyluracil, into, out of or within a cell, or between cells, by means of some agent such as a transporter or pore.
Identifier: GO:0035364
Synonyms: 5-methyluracil transport; thymine transmembrane transport
Parent terms: is a pyrimidine nucleobase transport
Aspect: biological process
Evidence codes: IBA biological aspect of ancestor

Genes annotated directly (1):
- slc29a2 (solute carrier family 29 (equilibrative nucleoside transporter), member 2): involved in, IBA
